Organism: Mus musculus
Source: miEAA, miRPathDB GO Biological process mature

microRNAs (8):
- mmu-miR-133b-3p
- mmu-miR-135a-5p
- mmu-miR-369-5p
- mmu-miR-713
- mmu-miR-135b-5p
- mmu-miR-186-5p
- mmu-miR-450a-5p
- mmu-miR-1932

microRNA set: transcription by RNA polymerase II
